cGMP-dependent protein kinase activity
Gallus gallus, Gene Ontology annotations

cGMP dependent catalysis of the reaction: ATP + a protein = ADP + a phosphoprotein.

Identifier: GO:0004692
Parent terms: is a cyclic nucleotide-dependent protein kinase activity
Aspect: molecular function
Evidence codes: IEA electronic annotation

Genes annotated directly (3):
- PRKG2 (protein kinase, cGMP-dependent, type II): enables, IEA
- PRKG1 (protein kinase, cGMP-dependent, type I): enables, IEA
- PRKACA (protein kinase, cAMP-dependent, catalytic, alpha): enables, IEA
